# calcium ion transport (GO:0006816)

Organism: Danio rerio
Source: FishEnrichr library GO Biological Process GeneRIF Predicted zscore
Set type: genes predicted for the term from their co-expression with genes already linked to it

Genes (39):
actn2b, ahr2, avpr1ab, bmp10, cap2, clcn2b, egfra, foxo4, fxyd3, hspb11, hspb7, il6st, kcnh6a, ldb3a, lhcgr, lrrc39, mical2a, msrb3, mustn1b, myo1ea, nkx2-5, nppa, nppb, nr5a1a, pgk1,
popdc1, popdc2, pth4, ren, rnf207b, slc4a2a, slc4a3, smad7, tbx5a, tgfb1a, tnnt2a, tpm4a, vegfaa, zbtb4
